# NB17

Organism: Homo sapiens
Source: Harmonizome dataset Sanger Dependency Map Cancer Cell Line Proteomics
Set type: cell line
Association: gene-cell line associations by differential expression of genes across cell lines
Measurement: protein expression by mass spectrometry

Higher abundance (97):
ADNP, ALYREF, ASPSCR1, ATP7A, ATRX, BAZ1B, BPTF, BRD1, CAMK4, CBX1, CBX8, CEP44, CHD4, CPSF7, CRNKL1, CSNK1E, CUL3, DDB1, DDX23, DDX42, DHX8, DIDO1, DTD1, EHMT2, ESRP1,
FASN, FEN1, FERMT1, FN3K, FN3KRP, FOXK2, GATAD2B, GDI1, GPSM1, GTPBP1, KCTD12, KDM1A, KIF21A, KNG1, LANCL1, LIG3, LOC105376171, LUC7L, LUC7L3, MATR3, MBTD1, MORC2, MORF4L2, MPST, MRPS21,
MVB12B, NCBP1, NCBP2, NCS1, NECAB2, NTPCR, NXF1, PARG, PBRM1, PDXP, PODXL2, POGZ, POLDIP3, PRPF3, PRPF38B, PRPF4, PRPF6, PRR3, PRX, PTPRJ, RBM10, RNASEH2A, RNASEH2C, RNF2, SAMD1,
SF3B4, SMARCA5, SMC1A, SMC3, SNX27, SPIN1, STXBP1, SUMO1, SUMO2, SV2A, SYT1, TCEAL4, TDRKH, TECPR2, TERF2IP, TRRAP, UBE2O, UBTF, UCP1, XRCC5, XRCC6, ZNF292

Lower abundance (100):
ESYT1 TRIT1 LOC105377329 TMUB1 CBR4 GNAI3 MAP2K1 PLCH1 DENND4C PEX14 VCPIP1 DYNLL1P7 OPTN PDIA4 HOXD3 CDC42SE1 NLE1 RASAL2 WDR55 PDIA6 PTPRK IQGAP1 ANXA5 TMEM109 CACNA2D2
TGFBR1 DNASE2 TMED5 CD151 PDGFRB CABP7 PSAP IDH3A ACAA1 MTCL1 TUBA4A ZCCHC9 PDIA3 KRT7 PROM2 SCFD1 MGAT2 DECR1 TOMM40 CAAP1 CALD1 ACTN4 ANXA11 MGAT4B CCDC88C
EFL1 TXNDC12 B2M MECR PPP3CC SS18L2 FAM114A1 MYOF TMED9 GALNS NECAP2 EMC4 PPIB AMOT ZC3HAV1 MED11 SLC25A20 RUFY1 BNIP1 DLST ABCC1 DAG1 S100A11 VAMP4 LOC100421265
CLCN7 AVEN MUC13 LPP SCP2 CALR FDX1 NCLN TRAM1 POMK SLC29A2 PAPSS2 SDHA PFKFB2 TMOD3 NUP205 DRD2 SSR1 RFT1 MET PTPN2 CRCP CLIC1 TMEM214 BNIP3

Link: https://cellmodelpassports.sanger.ac.uk/passports/SIDM00255
